Organism: Drosophila melanogaster
Source: FlyBase phenotype annotations (phenotypic class, or the anatomical structure affected)

Genes whose perturbation gives this phenotype (3):
- Chi (Chip): Chi<e5.5> PMID:17276922
- tup (tailup): tup<1> PMID:17276922; tup<isl-1> (somatic clone) PMID:17276922
- acj6 (abnormal chemosensory jump 6): acj6<6> (somatic clone) PMID:17276922

Phenotype: antennal lobe glomerulus VA3
Ventro-anterior glomerulus of the adult antennal lobe. It lies lateral to glomerulus VA2 and ventral to glomerulus VA7.
Identifier: FBbt:00003943
Synonyms: antennal glomerulus VA3
Parent terms: is a adult olfactory antennal lobe glomerulus
